Relations of Homo sapiens PGAM5 in MSigDB transcription factor motif sets, through Pathway Commons

PGAM5 has its expression controlled by ELK1.